Organism: Homo sapiens
Source: Orphanet rare diseases and associated genes

Associated genes (1):
- IL7R (interleukin 7 receptor): disease-causing germline mutation(s)

Disease: T-B+NK+ severe combined immunodeficiency due to IL-7Ralpha deficiency
A rare T-B+ severe combined immunodeficiency characterized by markedly decreased numbers of T-cells and normal or increased numbers of B-cells and natural killer (NK) cells. Patients generally present in infancy with recurrent infections, failure to thrive, fever, diarrhea, and dermatitis.
Identifier: ORPHA:169154
Parent terms: is a T-B+NK+ severe combined immunodeficiency; is a T-B+ severe combined immunodeficiency
